# REST_HL-60_hg19_2

Organism: Homo sapiens
Source: Harmonizome dataset ENCODE Transcription Factor Binding Site Profiles
Set type: transcription factor binding site profile
Association: gene-transcription factor binding site profile associations by binding of transcription factor near transcription start site of gene in cell line
Measurement: transcription factor DNA-binding by ChIP-seq

Genes (622):
NEUROD4, CA10, SIX6, TRIM9, CBLB, MARCHF11, PNMA2, RAB41, MIR1224, KMT2A, ADO, GPR6, CHRNB2, CELF3, ZSWIM8, LINC00273, DBX1, ANKS3, GPR158, SLC68A1, RESP18, GPR78, CAMKV, PCLO, SLC36A4,
DRD3, TCERG1L, NDUFA5, BPIFA4P, MAPK8IP1, INA, PREP, RYR1, FAM89A, TRPC7, GFI1B, TMEM131L, IPO13, OOEP, MIR7-3HG, CACNG2, GNPAT, ZNF10, AKAIN1, TAGAP, SCN1A, HMGN2, POLR2B, HTR1A, SMPD3,
RABGAP1, MFSD12, GPR26, SLC8A2, SCG3, SEZ6L, STMN2, SCRT1, SGMS1, TMEM151B, KRT86, SCAMP5, TNFRSF4, ANKRD13B, MIR212, NBEA, DDI1, ANKHD1-EIF4EBP3, ARID3B, CBLN4, MIR133B, NAT8B, SPAG9, KCNK12, RXFP3,
CLVS1, NXPH1, KRT17, PDE6D, ACVR1, RGS7, LRRC24, PRAME, PTPRR, DUT, SYT14, REST, MEFV, SERPINA10, CATSPERZ, ACTL6B, PCSK1, FBLL1, AP3B2, CPNE8, SPATA2, TMEM169, ABLIM2, ZNF768, NMBR,
TTLL11, RPH3A, DNTTIP2, FGD2, LIN28A, P2RX5, SHISAL1, HIC1, LOC730101, SCGN, SPINT3, BARHL1, SYN1, ABHD2, GABRG2, NMNAT2, NABP2, WDR20, SEZ6L2, MMP24, DNER, DPYSL4, DKK3, SST, CEACAM18,
TUBGCP4, GLRA1, CRTC1, ERVK13-1, UVSSA, POU4F2, MIR663A, ASCL4, QSER1, CDK5R1, SEPHS1, DDX25, PAQR4, TNR, TEDC2, NPPA, RNF13, ZDHHC22, LATS1, ACD, C2CD3, KCNH8, ARL4C, NRXN1, MGAT5B,
FERD3L, FSTL4, PHYHIPL, ZNF79, SYT4, TMEM181, PCDH8, KLHL35, PDE2A, ANKRD30BL, TMEM198, ZSWIM5, ZDHHC6, GABRA1, KCNK3, GDF6, MIR124-3, ADCYAP1, VTRNA1-1, TMEM196, SKOR1, CBLN1, HPCA, HBA2, ST8SIA3,
OGDHL, IP6K1, CREG2, LHFPL5, SLC35F4, ABTB3, GSX1, IFIT1B, MTMR1, NOA1, MIR1253, BICDL1, LGR5, GABARAPL2, TSEN54, OLFM3, RTN2, TIGD3, GLRA3, LETMD1, DNMT3A, ATOH1, SLC38A12, GRM4, CPNE9,
NELFB, OSTM1, ANXA5, CDC5L, NPDC1, FAM78B, PPFIA3, CRMP1, CALB1, PLEKHH3, CASKIN2, SLC25A13, TUT1, ALK, ZG16B, CYP2B6, LRP3, ANKRD34C, GPRC5A, KCNS2, SYNDIG1L, BBC3, HNF1A, NAT9, NPAS4,
HES3, GPR35, GDAP1L1, RAMP2, RAB37, CELSR3, MAPK7, GEMIN8P4, GNG4, PENK, SRRD, ACSL6, SLC39A3, CEACAM5, SLC5A4, STMN3, VSX1, LIMD2, ARHGAP20, IL10RB, RIMKLA, POU3F1, SVOP, TMEM43, SLC1A4,
ATP6V0A1, TNS2, C2CD4A, MOSMO, CDH22, ZNF326, CELF6, VSIG10L, CCDC6, CLDND1, ZSCAN4, VSTM2L, LHX1, ABCB6, PRSS50, MIR124-2, MANEAL, SCAP, CACNA2D1, UNC80, OR10A4, SEZ6, SPIRE2, CEP15, WDR17,
BRSK2, DENND1A, CHAT, PCSK2, HSP90AA1, MCEE, VWC2L, CARTPT, RIC3, SLC35F1, OTOP3, TRIM67, LHFPL4, FSTL5, KRT33A, NOL3, DPH2, NPTXR, LRIT2, CACNG3, SEC14L5, SNX1, SCHIP1, CTXN2, MYO1A,
KCNMA1, EPC2, L1CAM, MATCAP1, HFM1, MIR184, EXOSC3, OAS3, FMN2, CPNE4, DIABLO, C8orf82, ARR3, H2BC5, ASPHD1, ATP6V1B2, ZNF579, SLC26A4, NSG2, RNF213, EML2, KIAA0319L, CHGB, TMEM179, PLA2G4C,
CALCOCO2, SEC11C, HES1, FOXN4, MTCL3, HDAC3, NIM1K, CPLX2, CPLX1, TEX30, OPRM1, MPHOSPH10, CNRIP1, TAOK3, CDH2, GOLGA7B, RAB39A, BSX, VAX2, GRIA2, OR2Z1, PLBD2, DISP2, SNAP25, INSM2,
CELF4, HCN1, MIR3687-1, FGF12, FBXL15, EPHA10, MARCHF4, ANKRD37, NALF2, NCDN, QTRT1, SLC6A5, BSN, SLITRK1, PRG3, CMAS, SYT6, GABRD, PSD, ECSIT, TMTC1, CYP4F29P, LRP11, TBCCD1, NR6A1,
CEP350, PRUNE2, ROBO3, RARS1, PAXBP1-AS1, CST6, HS3ST2, LOC200726, ONECUT2, CEMIP, CTNNA2, NENF, PODXL2, BRINP1, DPP10, KCNC2, GABRB3, MIR3649, NPPB, TMED2, SARM1, ZSCAN29, PTPRT, HPS4, GCAT,
H1-4, RNF19B, BEX2, SAP30, CHPF, YIF1A, GDAP1, RHOBTB2, ZNF367, MIR7-3, MIR4523, CNTN2, EPAS1, HTR5A, NTSR2, SLC38A6, CHCHD4, COQ2, NAA40, VDR, SNORD88A, OSER1, POU4F3, UNC13A, TRMT5,
ZNF655, CRIP2, GJA10, ELAVL2, XKR7, AGO1, ABCC8, ELOVL2, SAMD14, CENPB, CARMIL3, MIR3648-1, CPLX3, OR1E1, SLC35G2, DRD2, MT1IP, AMER3, PUS3, SCD, C19orf73, FAM24A, P2RX5-TAX1BP3, DPYSL2, HPCAL4,
SYT5, PIGH, COL5A3, SYNJ1, GABBR2, SCN3B, GALNT9, BDNF, GAD2, GRID1, SYT13, CRYBA2, TAOK1, TFRC, CASD1, MT1DP, HCN2, GUCY1A2, SLC7A14, CADPS, GRIN3A, HNRNPD, EIF2S1, PCMT1, HHATL,
PRMT8, RUNDC3A, TTC9B, DAPK3, CABP1, ENOX1, PECR, SCN2A, TRIQK, MIR132, MIR1257, GRM2, KCNH6, MAPK11, GRM1, SNORD88B, RIMS1, LOC729911, HRH3, NAT14, TMEM145, CAMK2N2, NYAP2, GPRIN1, ATP6V1D,
CYP27C1, CHKA, CACNA1B, GHSR, NELFA, PEX5L, CDKN2B, PPM1L, NFASC, ZNF688, HCN3, C3orf80, DMWD, TMEM121B, KCNB1, PRSS45P, CYB5R4, MAPK8IP2, PAX5, CYP26A1, HAUS7, GPS2, KCNH4, TRIM4, NTN1,
FCRLB, UBE2D1, BSN-DT, SLC35D3, DNAAF8, AGPAT5, CLEC10A, FSAF1, CACNG4, SRRM3, LAMP5, TKT, PPM1E, GRIN1, VIP, SNTG1, GLRA2, PRLHR, RIMS2, VGF, TTC17, MIR4266, GRIN2A, NEFM, SCG2,
FGF18, JAK1, NEFH, RAB11FIP4, GNAO1-AS1, LAMB3, NMS, PPME1, HES2, TMEM229A, CRH, FMR1, PTPRN, SYP, VTRNA1-3, LINC00485, ANK1, CNTNAP5, TPH2, NRIP1, TRMT61A, PARD6A, GJD2, KCNJ6, STXBP5L,
VTI1A, SF1, DIRAS1, VSTM2A, UCN, PTPRN2, GAREM2, CHGA, KCNC1, KRT10, XKR4, B9D1, SCRT2, NTPCR, BEGAIN, DISP3, FBXL16, MADD, NLRP6, LHX3, SUV39H2, ZBTB26, DYNLL2, NEUROG2, CNTNAP2,
QSOX2, INHBB, SRRM4, APBB1, RFX4, BEX1, APLN, ANKHD1, DNAJB11, TBC1D30, SLC17A6, GNAO1, ELAVL3, NRSN1, ACTA1, RELL2, RBM45, OR1E2, PHF14, CNGA3, RAB3C, MEF2D
